Gene set: ascaroside metabolic process (GO:1904069)
Species: Caenorhabditis elegans
Database: WormEnrichr library GO Biological Process AutoRIF Predicted zscore
Set type: genes predicted for the term from their co-expression with genes already linked to it

Genes (200):
aat-5, abts-3, acds-10, ace-2, acox-3, acs-14, acs-17, aex-3, aexr-3, alh-5, ampd-1, arcp-1, atln-2, avr-15, azin-1, C14A4.12, C26D10.6, C34F6.10, C44H9.5, cab-1, camt-1, catp-7, cccp-1, ceh-18, cest-26,
cha-1, ckr-2, clh-2, clp-1, cpna-5, crim-1, ctl-2, daf-5, del-9, dgk-1, dgk-5, DH11.5, dlk-1, dmsr-1, dmsr-8, dop-2, dop-5, eat-4, egl-10, egl-2, egl-21, egl-8, exp-2, F07H5.5, F21D12.3,
F28C1.3, F32B5.6, F32B5.7, F35B12.10, F46G10.2, F54G2.1, fbxa-24, fbxl-1, flp-6, frpr-5, frpr-9, gap-1, gar-1, gar-2, gbb-1, gbb-2, gcy-28, glb-24, glt-4, gpa-7, gpcp-1, H10E21.5, hda-4, hif-1, hir-1,
ida-1, ilcr-1, ipla-7, ist-1, itx-1, jnk-1, K02A6.3, K03A11.5, K05F1.6, kcc-2, kcnl-1, kcnl-3, kin-1, klp-4, kvs-3, lev-10, lgc-39, lgc-50, lgc-56, lim-9, lin-14, lite-1, lonp-2, lpr-2, madf-9,
marc-5, mca-3, mec-1, mef-2, mfsd-6, mgl-2, mpz-1, mrp-1, nca-2, ncr-1, ncs-2, ncx-2, ncx-4, nep-11, nep-2, nep-21, nep-26, nhr-120, nhr-126, nhr-157, nhr-5, nhr-88, nlg-1, nlp-14, npr-28,
nrx-1, olrn-1, pde-1, pde-3, pde-4, pde-6, pdfr-1, pef-1, pes-7, pghm-1, pgp-10, pho-6, pitp-1, plc-1, pmp-2, ppm-2, ptl-1, ptr-8, rbf-1, rskn-2, saeg-1, sbt-1, scd-2, seb-3, shl-1,
sipa-1, slo-1, slo-2, sma-10, sma-9, srlf-32, srr-4, srsy-2, T01E8.1, T12A7.2, T19D12.6, T20B3.1, T23F2.2, T28D6.5, tat-2, tax-6, tep-1, tmc-1, tom-1, tpa-1, tps-1, trk-1, trp-1, trp-2, tub-2,
twk-2, ubc-8, unc-10, unc-103, unc-104, unc-13, unc-14, unc-18, unc-2, unc-36, unc-49, unc-64, unc-7, unc-79, unc-80, unc-9, unk-1, W05F2.7, xbx-5, Y105C5A.15, Y70G10A.3, Y71G10AR.4, Y9C2UA.1, ZC443.4, ZC581.9
